O6-alkylguanine-DNA binding
Candida parapsilosis CDC317, Gene Ontology annotations

Binding to an O6-alkylguanine adduct in DNA.

Identifier: GO:0032132
Parent terms: is a alkylated DNA binding
Aspect: molecular function
Evidence codes: IEA electronic annotation

Genes annotated directly (1):
- CPAR2_200750 (uncharacterized protein): enables, IEA
